Organism: Homo sapiens
Source: Harmonizome dataset PFOCR Pathway Figure Associations 2023
Set type: pathway

Genes (8):
BCL10, BCR, CARD11, IRAK1, IRAK4, MALT1, RELA, TLR4

Gene set: PMC3061960__F5
NFKB activation in B cells (Pathway Figure Optical Character Recognition, )
Study: PMC3061960
Link: https://pfocr.wikipathways.org/figures/PMC3061960__F5.html
